Organism: Schizosaccharomyces pombe
Source: PomBase single-locus phenotype annotations

Genes whose perturbation gives this phenotype (1):
- dnf2 (phospholipid-transporting ATPase): dnf2delta (deletion, Enzyme assay data) PMID:30530492

Further genes annotated to more specific terms (16):
- vma3 (V-type ATPase V0 subunit c (proteolipid subunit))
- mid1 (anillin-related medial ring protein Mid1)
- atf1 (Atf-CREB family transcription factor Atf1)
- dsk1 (SR protein-specific kinase Dsk1)
- crm1 (karyopherin/importin beta family nuclear export signal receptor Crm1)
- mog1 (Ran GTPase-binding protein Mog1)
- prp1 (U4/U6-U5 snRNP complex subunit Prp1)
- abc3 (multi drug resistance-associated protein abc3)
- cut2 (securin cut2)
- npp106 (nucleoporin Npp106)
- hsp16 (heat shock protein Hsp16)
- cdc42 (Rho family GTPase Cdc42)
- sty1 (mitogen-activated protein kinase Sty1)
- atm1 (ABC family Fe transporter Atm1)
- rae1 (nucleoporin Rae1)
- abc2 (ATP-binding cassette glutathione S-conjugate transporter Abc2)

Phenotype: decreased intracellular transport
A cellular process phenotype observed in the vegetative growth phase of the life cycle in which the occurrence of intracellular transport is decreased.
Identifier: FYPO:0000464
Synonyms: decreased intracellular transport during vegetative growth; reduced intracellular transport
Parent terms: is a abnormal transport during vegetative growth
Child terms with annotated genes: decreased nuclear export (11); decreased vacuolar transport (5)
